# PMC6892859-41598 2019 54812 MOESM2 ESM.xlsx-Suicide Genes SAG-ABL1 ABL1

Organism: Homo sapiens
Source: Enrichr library Rummagene kinases
Set type: gene sets mined from supplementary tables of open-access papers
Resource: https://rummagene.com/

Genes (730):
ABL2, ACOD1, ACTN4, ADAM28, ADAM9, ADGRF1, AFDN, AFF1, AFF3, AGAP2, AGFG1, AGRN, AHCYL1, AHI1, AIMP2, AKAP13, AKAP9, AKIRIN2, AKT1, AKT2, AKTIP, ALDH1A1, ALK, ANP32D, AQP1,
AR, ARAF, ARHGEF1, ARHGEF2, ARHGEF5, ARID3A, ASCL1, ASPSCR1, ATF1, ATF3, AURKA, AXL, BAALC, BAIAP2L1, BANP, BARD1, BAX, BCKDHB, BCL11A, BCL11B, BCL2, BCL2A1, BCL2L1, BCL2L12, BCL3,
BCL6, BCL9, BCL9L, BCR, BIRC2, BIRC3, BIRC5, BIRC8, BLK, BMI1, BMP7, BOC, BRAF, BRD4, BRF2, CABIN1, CAMK1D, CAPG, CARD11, CAV1, CBFB, CBL, CBLB, CBLL1, CBLL2,
CBX7, CBX8, CCDC28A, CCDC6, CCN2, CCN4, CCNB1, CCNB2, CCND1, CCNE1, CCNL1, CD24, CDC25A, CDC25C, CDC5L, CDC6, CDH1, CDH17, CDK1, CDK14, CDK4, CDK5R2, CDK6, CDK8, CDKN1A,
CDKN1B, CDKN3, CDON, CDX2, CEACAM1, CEACAM5, CEACAM6, CEACAM7, CENPW, CEP43, CFLAR, CHD1L, CHIC1, CHL1, CIP2A, CKS1B, CMC4, CNR2, CNTN2, COMMD3-BMI1, COPS3, COPS5, CREB1, CRK, CRKL,
CRLF2, CROT, CRTC1, CRYAB, CSF1, CSF1R, CSF3, CSF3R, CSNK2A1, CSNK2A2, CSNK2A3, CT45A1, CT45A10, CT45A2, CT45A3, CT45A5, CT45A6, CT45A7, CT45A8, CT45A9, CTBP2, CTNNB1, CTNND2, CTSZ, CTTN,
CUL4A, CUL7, CUX1, CXCL1, CXCL2, CXCL3, CXCR4, CYGB, CYP24A1, DAXX, DCUN1D1, DDB2, DDHD2, DDIT3, DDX6, DEK, DIS3, DLX5, DNPH1, DPPA2, DPPA4, DSG3, DUSP12, DUSP26, E2F1,
E2F3, E2F5, ECHS1, ECT2, EEF1A1, EEF1A1P5, EEF1A2, EEF1D, EGFR, EIF3E, EIF3I, EIF4E, EIF5A2, ELAVL1, ELF4, ELK1, ELK3, ELL, EML4, EMSY, EN2, ENTPD5, ENTREP3, EPCAM, EPHA2,
EPS8, ERAS, ERBB2, ERBB3, ERBB4, ERG, ERGIC1, ESPL1, ETS1, ETS2, ETV1, ETV3, ETV4, ETV6, EVI2A, EVI5, EWSR1, EZH2, FASN, FDPS, FES, FEV, FEZF1, FGF10, FGF3,
FGF4, FGF5, FGF6, FGF8, FGFR1, FGFR2, FGFR3, FGFR4, FGR, FHL2, FIP1L1, FLI1, FLT3, FNDC3B, FOS, FOSL1, FOXA1, FOXG1, FOXM1, FOXO1, FOXP1, FOXQ1, FRAT1, FUBP1, FUS,
FYN, FZD2, GAB2, GAB4, GALNT10, GALR2, GATA1, GATA6, GFI1, GFI1B, GLI1, GLI2, GLI3, GLO1, GMNN, GNA12, GNA13, GNAI2, GNAQ, GNAS, GOLPH3, GON4L, GOPC, GPAT4, GPM6A,
GPM6B, GPR132, GREM1, GRK3, GRM1, GSK3A, HAS1, HAX1, HDAC1, HDGFL2, HES6, HHEX, HLF, HMGA1, HMGA2, HMGN5, HNRNPA1, HNRNPA1L2, HNRNPA1L3, HOXA1, HOXA9, HOXD13, HOXD9, HRAS, HSPA1A,
HSPA4, HSPA5, HSPB1, ID1, ID2, IDH1, IFNG, IGF1R, IGF2, IGF2BP1, IKBKE, IKZF1, IL7R, ILK, INPPL1, INTS1, INTS2, INTS3, INTS4, INTS5, INTS7, INTS8, IRF2, IRF4, IRS2,
IST1, ITGA3, ITK, JAK1, JAK2, JUN, JUNB, JUND, JUP, KAT6A, KDM2A, KDM4C, KDM5B, KIF14, KIT, KLF2, KLF4, KLF5, KLF6, KLF8, KMT2A, KRAS, KSR2, LAMTOR5, LAPTM4B,
LCK, LCN2, LDHB, LEF1, LETMD1, LHX1, LIN28A, LIN28B, LMO1, LMO2, LMO3, LMO4, LMX1B, LSM1, MACC1, MACROD1, MAF, MAFA, MAFB, MALT1, MAML2, MAP3K7, MAP3K8, MAPRE1, MAS1,
MBD1, MCC, MCF2, MCF2L, MCL1, MCTS1, MDM2, MDM4, MECOM, MEF2C, MEFV, MEIS1, MERTK, MET, MFHAS1, MFNG, MIEN1, MITF, MLANA, MLLT1, MLLT11, MLLT3, MMP12, MMS22L, MN1,
MNAT1, MOS, MPL, MPST, MRAS, MRE11, MRTFB, MSI1, MST1R, MTCP1, MTDH, MTOR, MUC1, MUC4, MYB, MYCL, MYCLP1, MYCN, MYD88, NAAA, NANOG, NANOGP1, NANOGP8, NCOA3, NCOA4,
NECTIN4, NEDD4, NEDD9, NET1, NFIB, NFKB2, NINL, NKX2-1, NME1, NOTCH1, NOTCH4, NPM1, NRAS, NSD1, NSD2, NSD3, NTRK1, NTRK3, NUAK2, NUP214, NUP98, NUTM1, OLR1, OTX2, PA2G4,
PADI2, PAK1, PAK5, PARK7, PARM1, PATZ1, PAX2, PAX3, PAX4, PAX8, PBK, PBX1, PBX2, PCLAF, PDGFA, PDGFB, PDGFRA, PDGFRB, PDZK1IP1, PELP1, PIGU, PIK3CA, PIK3R1, PIM1, PIM2,
PIM3, PIR, PITX2, PIWIL1, PLAC8, PLAG1, PLAGL2, PLK1, PLXNB1, PML, PPARG, PPM1D, PPP1R10, PPP1R13L, PPP1R14A, PPP2R1A, PRDM10, PRDM12, PRDM13, PRDM14, PRDM15, PRDM16, PRDM6, PRDM7, PRDM8,
PRDM9, PRKCA, PRKCE, PRKCI, PRMT5, PSG1, PSG3, PSG4, PSG6, PSG7, PSG8, PSG9, PSIP1, PSMD10, PTCH1, PTCH2, PTK2B, PTK7, PTMA, PTP4A1, PTP4A2, PTP4A3, PTPN11, PTTG1, PTTG1IP,
PTTG2, PTTG3P, RAB11A, RAB18, RAB22A, RAB23, RAB8A, RAC1, RAF1, RALGDS, RAP1A, RARA, RASSF1, RBM14, RBM14-RBM4, RBM15, RBM3, REL, RERE, RET, RFC3, RGR, RHO, RHOA, RHOC,
RING1, RINT1, RIOX2, RIT1, RNF43, ROCK1, ROS1, RPL23, RRAS, RRAS2, RSF1, RUMY1, RUMY2, RUMY3, RUMY4, RUNX1, RUNX1T1, RUNX3, S100A4, S100A7, S100A7A, S100A7P3, S100A8, SACK1D, SAG,
SALL4, SART3, SATB1, SBSN, SEC62, SEPTIN9, SERTAD1, SERTAD2, SERTAD3, SET, SETBP1, SETDB1, SETSIP, SFPQ, SGK1, SIRT1, SIRT6, SIX1, SKI, SKIL, SKP2, SLC12A5, SLC3A2, SMO, SMR3B,
SMURF1, SNAI1, SNCG, SOX2, SOX4, SPAG9, SPARC, SPATA4, SPI1, SPRY2, SQSTM1, SRC, SREBF1, SRSF1, SRSF2, SRSF3, SRSF6, SS18, SSX1, SSX2, SSX2B, SSX3, SSX4, SSX4B, SSX5,
SSX6P, SSX7, SSX8P, SSX9P, STAT3, STIL, STMN1, STRA6, STYK1, SUZ12, SWAP70, SYK, SYT1, TAC1, TACSTD2, TAF1, TAF15, TAF1L, TAL1, TAL2, TALDO1, TBC1D1, TBC1D15, TBC1D7, TBX2,
TBX3, TCF3, TCL1A, TCL1B, TCP1, TEC, TFCP2, TFE3, TFG, TGFB1, TGM3, THRA, TINCR, TKTL1, TLE1, TLX1, TMEM140, TMPRSS2, TNFRSF1B, TNS4, TP63, TP73, TPD52, TPR, TRAF6,
TREH, TRIB1, TRIB2, TRIM28, TRIM32, TRIM8, TRIO, TRIP6, TSPAN1, TWIST1, TXN, TYMS, TYRP1, UBE2C, UBE3C, UCHL1, UHRF1, URI1, USP22, USP4, VAV1, VAV2, VAV3, VIM, WAPL,
WNT1, WNT10A, WNT10B, WNT2, WNT3, WNT5A, WT1, WWTR1, XCL1, XCL2, XIAP, YAP1, YBX1, YEATS4, YES1, YWHAG, YWHAQ, YWHAZ, YY1, YY1AP1, ZBTB16, ZBTB7A, ZFAND4, ZIC2, ZMYM2,
ZNF217, ZNF268, ZNF484, ZNF703, ZNHIT6

Study: PMC6892859
